Organism: Homo sapiens
Source: miEAA, miRPathDB GO Biological process mature

microRNAs (6):
hsa-miR-29a-3p, hsa-miR-34a-5p, hsa-miR-140-5p, hsa-miR-29b-3p, hsa-miR-29c-3p, hsa-miR-34c-5p

microRNA set: positive regulation of cell proliferation by VEGF-activated platelet derived growth factor receptor signaling pathway
